Relations of Homo sapiens SH3BP5 in curated interaction databases, through Pathway Commons

SH3BP5 interacts with ADGRG2 (HPRD) [PMID 15174051]; ADRA1B (HPRD) [PMID 15174051]; AGA (HPRD) [PMID 15174051]; AHSG (HPRD) [PMID 15174051]; ALB (IntAct/BioGRID/HPRD) [PMID 15174051]; AMPD3 (HPRD) [PMID 15174051]; AP1M1 (HPRD) [PMID 15174051]; AP4E1 (HPRD) [PMID 15174051]; APOA1 (HPRD) [PMID 15174051]; APOA2 (HPRD) [PMID 15174051]; APOA4 (HPRD) [PMID 15174051]; APOC1 (HPRD) [PMID 15174051]; APOC2 (HPRD) [PMID 15174051]; APOC3 (HPRD) [PMID 15174051]; APOE (HPRD) [PMID 15174051]; APP (BioGRID) [PMID 21832049]; ATM (HPRD) [PMID 15174051]; BBC3 (HPRD) [PMID 15174051]; BTK (IntAct/BioGRID/HPRD) [PMID 9571151, 10339589]; CABLES1 (HPRD) [PMID 15174051]; CAMTA1 (HPRD) [PMID 15174051]; CDC45 (HPRD) [PMID 15174051]; CDC5L (IntAct/BioGRID) [PMID 17043677, 31413325]; CDCP1 (HPRD) [PMID 15174051]; CEP44 (HPRD) [PMID 15174051].
SH3BP5 interacts with CFB (HPRD) [PMID 15174051]; CFD (HPRD) [PMID 15174051]; CFH (HPRD) [PMID 15174051]; CHKB (HPRD) [PMID 15174051]; CLCA2 (HPRD) [PMID 15174051]; CNOT1 (HPRD) [PMID 15174051]; CRB1 (HPRD) [PMID 15174051]; CROT (HPRD) [PMID 15174051]; CST3 (HPRD) [PMID 15174051]; CTSL (HPRD) [PMID 15174051]; DCD (HPRD) [PMID 15174051]; DERL1 (HPRD) [PMID 15174051]; DGKG (HPRD) [PMID 15174051]; DICER1 (HPRD) [PMID 15174051]; DISC1 (IntAct/BioGRID) [PMID 17043677, 31413325]; DMD (HPRD) [PMID 15174051]; DST (IntAct/BioGRID) [PMID 17043677, 31413325]; EXOC1 (IntAct/BioGRID) [PMID 17043677, 31413325]; F2 (HPRD) [PMID 15174051]; F7 (HPRD) [PMID 15174051]; FGA (HPRD) [PMID 15174051]; FN1 (HPRD) [PMID 15174051]; GABBR1 (HPRD) [PMID 15174051]; GARIN5B (HPRD) [PMID 15174051]; GCN1 (HPRD) [PMID 15174051].
SH3BP5 interacts with GFAP (HPRD) [PMID 15174051]; GJC2 (HPRD) [PMID 15174051]; GRAP2 (HPRD) [PMID 15174051]; GSN (HPRD) [PMID 15174051]; HP (HPRD) [PMID 15174051]; HPS5 (IntAct) [PMID 31413325]; HPX (HPRD) [PMID 15174051]; IFT20 (IntAct/BioGRID) [PMID 32296183]; IGDCC4 (HPRD) [PMID 15174051]; IGHG1 (HPRD) [PMID 15174051]; IGKC (HPRD) [PMID 15174051]; ING4 (IntAct) [PMID 31413325]; ITGA2 (HPRD) [PMID 15174051]; ITGB5 (HPRD) [PMID 15174051]; ITIH1 (HPRD) [PMID 15174051]; JARID2 (HPRD) [PMID 15174051]; KCNMA1 (HPRD) [PMID 15174051]; KLK3 (HPRD) [PMID 15174051]; KRT1 (HPRD) [PMID 15174051]; KRT10 (HPRD) [PMID 15174051]; KRT13 (HPRD) [PMID 15174051]; KRT14 (HPRD) [PMID 15174051]; KRT16 (HPRD) [PMID 15174051]; KRT5 (HPRD) [PMID 15174051]; KRT6A (HPRD) [PMID 15174051].
SH3BP5 interacts with KRT6B (HPRD) [PMID 15174051]; KRT9 (HPRD) [PMID 15174051]; LAT (HPRD) [PMID 15174051]; LDB3 (HPRD) [PMID 15174051]; LIMA1 (IntAct/BioGRID) [PMID 26496610]; MAN1A1 (IntAct) [PMID 31413325]; MAPK10 (BIND/BioGRID/HPRD) [PMID 12167088]; MAPK12 (HPRD) [PMID 15158451]; MAPK8 (BIND/BioGRID/HPRD) [PMID 12167088]; MAPK9 (BIND/BioGRID/HPRD) [PMID 12167088]; MIA2 (HPRD) [PMID 15174051]; MOV10 (BioGRID) [PMID 22658674]; MYL4 (HPRD) [PMID 15174051]; NAP1L2 (IntAct/BioGRID) [PMID 32296183]; NCOA3 (HPRD) [PMID 15174051]; NLRC4 (HPRD) [PMID 15174051]; NPHS1 (HPRD) [PMID 15174051]; NXF1 (BioGRID) [PMID 22658674]; OBSL1 (HPRD) [PMID 15174051]; OR2T6 (HPRD) [PMID 15174051]; OR3A2 (HPRD) [PMID 15174051]; OR8D2 (HPRD) [PMID 15174051]; PALB2 (HPRD) [PMID 15174051]; PCDH1 (HPRD) [PMID 15174051]; PCED1B (HPRD) [PMID 15174051].
SH3BP5 interacts with PDE4B (HPRD) [PMID 15174051]; PDZRN4 (HPRD) [PMID 15174051]; PEG3 (HPRD) [PMID 15174051]; PF4V1 (HPRD) [PMID 15174051]; PLA2G4F (HPRD) [PMID 15174051]; PLAG1 (HPRD) [PMID 15174051]; POU6F2 (HPRD) [PMID 15174051]; PPBP (HPRD) [PMID 15174051]; PRG4 (HPRD) [PMID 15174051]; PRSS3 (HPRD) [PMID 15174051]; QTRT2 (HPRD) [PMID 15174051]; RAB11A (IntAct/BioGRID) [PMID 28514442, 33961781, 34079125, 34128958]; RAB11B (IntAct/BioGRID) [PMID 26186194, 28514442, 33961781]; RANBP2 (HPRD) [PMID 15174051]; RANBP3 (HPRD) [PMID 15174051]; RESF1 (HPRD) [PMID 15174051]; RLF (HPRD) [PMID 15174051]; RNF146 (BioGRID) [PMID 34128958]; RYR2 (HPRD) [PMID 15174051]; SACS (HPRD) [PMID 15174051]; SCAF1 (HPRD) [PMID 15174051]; SCN5A (HPRD) [PMID 15174051]; SEC61B (HPRD) [PMID 15174051]; SEMA6C (HPRD) [PMID 15174051]; SERPING1 (HPRD) [PMID 15174051].
SH3BP5 interacts with SETX (HPRD) [PMID 15174051]; SGO2 (HPRD) [PMID 15174051]; SLA2 (HPRD) [PMID 15174051]; SLC1A5 (HPRD) [PMID 15174051]; SLC25A13 (HPRD) [PMID 15174051]; SLC9A8 (HPRD) [PMID 15174051]; SORBS3 (HPRD) [PMID 15174051]; SOS1 (IntAct/BioGRID) [PMID 17043677, 31413325]; SPAST (HPRD) [PMID 15174051]; SPATA31A7 (HPRD) [PMID 15174051]; SPTBN1 (IntAct/BioGRID) [PMID 17043677, 31413325]; ST13 (HPRD) [PMID 15174051]; SYNE1 (IntAct/BioGRID) [PMID 17043677, 31413325]; SYNE2 (IntAct/BioGRID) [PMID 17043677, 31413325]; TAF10 (BIND) [PMID 12167088]; THRAP3 (HPRD) [PMID 15174051]; TIAM1 (HPRD) [PMID 15174051]; TLN2 (HPRD) [PMID 15174051]; TMEM115 (HPRD) [PMID 15174051]; TNKS (IntAct/BioGRID) [PMID 17043677, 31413325, 34128958]; TNKS2 (IntAct/BioGRID) [PMID 31413325, 34128958]; TRAPPC11 (HPRD) [PMID 15174051]; TRIM67 (BioGRID) [PMID 36215168]; TSC22D1 (HPRD) [PMID 15174051]; TTC3 (IntAct) [PMID 35914814].
SH3BP5 interacts with TTN (HPRD) [PMID 15174051]; TTPAL (HPRD) [PMID 15174051]; TTR (HPRD) [PMID 15174051]; XPO1 (BioGRID) [PMID 26673895]; ZNF232 (HPRD) [PMID 15174051]; ZNF292 (HPRD) [PMID 15174051].